Phenotype: improved righting response
Species: Mus musculus
Database: Mouse Genome Informatics, Mammalian Phenotype annotations of single-gene genotypes
Description: faster ability or less amount of time needed to recover from an unnatural position to a normal position and/or to resist any force acting to place an organism into a false position
Identifier: MP:0002863
Parent terms: is a abnormal righting response

Genes whose perturbation gives this phenotype (6):
- Usp46 (ubiquitin specific peptidase 46): Usp46<CS>/Usp46<CS> PMID:19465912
- Faah (fatty acid amide hydrolase): Faah<tm1Crv>/Faah<tm1Crv> PMID:16448676
- Taok3 (TAO kinase 3): Taok3<Gt(RRK451)Byg>/Taok3<+> PMID:23227189
- Eps8 (EGFR pathway substrate 8): Eps8<tm1Ppdf>/Eps8<tm1Ppdf> PMID:17018287
- Bace1 (beta-site APP cleaving enzyme 1): Bace1<tm1Cdi>/Bace1<tm1Cdi> PMID:14664815
- Shank2 (SH3 and multiple ankyrin repeat domains 2): Shank2<tm1.1Tmb>/Shank2<tm1.1Tmb> PMID:22699619
